Organism: Mus musculus
Source: Gene Ontology annotations
Aspect: biological process
Evidence codes: IBA biological aspect of ancestor; IEA electronic annotation; ISO sequence orthology

Genes annotated directly (9):
- Rab21 (RAB21, member RAS oncogene family): involved in, IEA; ISO
- Vps11 (VPS11, CORVET/HOPS core subunit): involved in, ISO
- Mtmr2 (myotubularin related protein 2): involved in, ISO; IEA
- Ezr (ezrin): involved in, IBA; IEA; ISO
- Rdx (radixin): involved in, IBA; IEA; ISO
- Msn (moesin): involved in, IBA; IEA; ISO
- Dab2 (disabled 2, mitogen-responsive phosphoprotein): involved in, ISO
- Nf2 (neurofibromin 2): involved in, IBA
- Ptpn23 (protein tyrosine phosphatase, non-receptor type 23): involved in, IEA; ISO

GO term: positive regulation of early endosome to late endosome transport
Any process that activates or increases the frequency, rate or extent of early endosome to late endosome transport.
Identifier: GO:2000643
Parent terms: is a positive regulation of intracellular transport; is a regulation of early endosome to late endosome transport
Regulates: positively regulates early endosome to late endosome transport
